Organism: Homo sapiens
Source: Rat Genome Database disease ontology annotations
Evidence codes: IAGP association of genotype and phenotype

Genes annotated directly (1):
- VARS2 (valyl-tRNA synthetase 2, mitochondrial): IAGP from ClinVar; IAGP from OMIM; IAGP from ClinVar PMID:25741868; 1 more

Disease: combined oxidative phosphorylation deficiency 20
A combined oxidative phosphorylation deficiency that has material basis in homozygous or compound heterozygous mutation in the VARS2 gene on chromosome 6p21.33.
Identifier: DOID:0111478
Synonyms: COMBINED OXIDATIVE PHOSPHORYLATION DEFECT TYPE 20; COXPD20; VARS2-RELATED CONDITION; VARS2-RELATED DISORDERS
Parent terms: is a autosomal recessive disease; is a combined oxidative phosphorylation deficiency
